Organism: Mus musculus
Source: miEAA, NPInter mature

microRNAs (8):
mmu-miR-320-3p mmu-miR-1942 mmu-miR-361-5p mmu-miR-871-5p mmu-miR-1894-3p mmu-miR-1898 mmu-miR-688 mmu-miR-503-3p

microRNA set: F2rl2
